microRNA set: chromatin-protein adaptor activity (GO:0140463)
Species: Mus musculus
Database: miEAA, GO Annotations indirect mature

microRNAs (8):
mmu-miR-3473c mmu-miR-362-3p mmu-miR-7b-5p mmu-miR-329-3p mmu-miR-324-3p mmu-miR-1199-5p mmu-miR-181a-5p mmu-miR-1934-5p
